Organism: Homo sapiens
Source: Enrichr library Rummagene signatures
Set type: gene sets mined from supplementary tables of open-access papers
Resource: https://rummagene.com/

Labelled up (79):
- MT-ND2 (mitochondrially encoded NADH dehydrogenase 2)
- JUND (JunD proto-oncogene, AP-1 transcription factor subunit)
- RAB6B (RAB6B, member RAS oncogene family)
- LRFN5 (leucine rich repeat and fibronectin type III domain containing 5)
- AKAP9 (A-kinase anchoring protein 9)
- CADM2 (cell adhesion molecule 2)
- LRRC7 (leucine rich repeat containing 7)
- MLF2 (myeloid leukemia factor 2)
- AKT3 (AKT serine/threonine kinase 3)
- FEM1B (fem-1 homolog B)
- SESN3 (sestrin 3)
- CDC27 (cell division cycle 27)
- CIT (citron rho-interacting serine/threonine kinase)
- STAG1 (STAG1 cohesin complex component)
- PNISR (PNN interacting serine and arginine rich protein)
- TFDP2 (transcription factor Dp-2)
- TYW3 (tRNA-yW synthesizing protein 3 homolog)
- CLU (clusterin)
- PDZRN4 (PDZ domain containing ring finger 4)
- DLG2 (discs large MAGUK scaffold protein 2)
- AKR1B1 (aldo-keto reductase family 1 member B)
- ADGRB3 (adhesion G protein-coupled receptor B3)
- GNAS (GNAS complex locus)
- KCNJ4 (potassium inwardly rectifying channel subfamily J member 4)
- UBE2E2 (ubiquitin conjugating enzyme E2 E2)
- HSP90AA4P (heat shock protein 90 alpha family class A member 4, pseudogene)
- HIBCH (3-hydroxyisobutyryl-CoA hydrolase)
- BSG (basigin (Ok blood group))
- CADPS (calcium dependent secretion activator)
- SNTG1 (syntrophin gamma 1)
- CNKSR2 (connector enhancer of kinase suppressor of Ras 2)
- DNAJB2 (DnaJ heat shock protein family (Hsp40) member B2)
- TMEM232 (transmembrane protein 232)
- CDH8 (cadherin 8)
- CHL1 (cell adhesion molecule L1 like)
- LUZP2 (leucine zipper protein 2)
- CDHR3 (cadherin related family member 3)
- ARPP19 (cAMP regulated phosphoprotein 19)
- NRG1 (neuregulin 1)
- POLN (DNA polymerase nu)
- TBC1D5 (TBC1 domain family member 5)
- SYT4 (synaptotagmin 4)
- RNF208 (ring finger protein 208)
- GPM6A (glycoprotein M6A)
- RAB11B (RAB11B, member RAS oncogene family)
- CAPS2 (calcyphosine 2)
- GIPC2 (GIPC PDZ domain containing family member 2)
- ANK3 (ankyrin 3)
- THRB (thyroid hormone receptor beta)
- CDC42BPA (CDC42 binding protein kinase alpha)
- BBX (BBX high mobility group box domain containing)
- IRS2 (insulin receptor substrate 2)
- ADGRL3 (adhesion G protein-coupled receptor L3)
- CACYBP (calcyclin binding protein)
- GLRA2 (glycine receptor alpha 2)
- CADM1 (cell adhesion molecule 1)
- ADGRV1 (adhesion G protein-coupled receptor V1)
- CRIM1 (cysteine rich transmembrane BMP regulator 1)
- DSEL (dermatan sulfate epimerase like)
- HSP90AB1 (heat shock protein 90 alpha family class B member 1)
- MAP2 (microtubule associated protein 2)
- UBC (ubiquitin C)
- HSP90AA1 (heat shock protein 90 alpha family class A member 1)
- MT-ND5 (mitochondrially encoded NADH dehydrogenase 5)
- BIN1 (bridging integrator 1)
- LINGO1 (leucine rich repeat and Ig domain containing 1)
- ANK2 (ankyrin 2)
- MT-CYB (mitochondrially encoded cytochrome b)
- AGAP3 (ArfGAP with GTPase domain, ankyrin repeat and PH domain 3)
- HSP90AB3P (heat shock protein 90 alpha family class B member 3, pseudogene)
- SORT1 (sortilin 1)
- FHIT (fragile histidine triad diadenosine triphosphatase)
- ATRNL1 (attractin like 1)
- SLC4A10 (solute carrier family 4 member 10)
- MMP16 (matrix metallopeptidase 16)
- RAPGEF2 (Rap guanine nucleotide exchange factor 2)
- CFL1 (cofilin 1)
- PSD3 (pleckstrin and Sec7 domain containing 3)
- INO80D (INO80 complex subunit D)

Gene set: PMC9710780-pone.0278155.s001.xlsx-Up-reg DEG-L56
Study: PMC9710780
